Organism: Mus musculus
Source: MSigDB 2026.2.Mm, GO biological process

Members (114):
4930438A08Rik Ager Ahr Arg1 Arid5a Azgp1 B2m Btla Ccr2 Cd1d1 Cd24a Cd274 Cd55 Cd55b Cd7 Cd80 Cd81 Ceacam1 Clec4g Cyrib Dennd1b Dpp4 Dusp22 Fadd Fbxo38
Foxp3 Fut7 Fzd5 Gata3 H2-D1 H2-K1 H2-M1 H2-M10.1 H2-M11 H2-M2 H2-M3 H2-M9 H2-Q10 H2-Q6 H2-Q7 H2-T23 H2-T24 H2-T3 H60b H60c Hfe Hmgb1 Hspa8 Hspd1 Ifnb1
Ifng Il12a Il12b Il18 Il18r1 Il1b Il1r1 Il20rb Il23a Il4 Il4i1 Il6 Il7r Klhl22 Klrd1 Lag3 Lao1 Malt1 Map3k7 Mapk3 Mr1 Muc4 Nckap1l Nectin2 Nlrp3
Nmu Nmur1 Nod2 P2rx7 Pdcd1 Pnp Ppp3cb Prkaa1 Prkcz Ptprc Pvr Raet1d Raet1e Ripk3 Rsad2 Sash3 Sectm1a Sectm1b Slamf1 Slc22a13 Smad7 Spn Stx7 Tap2 Tbx21
Tnfrsf14 Tnfrsf1b Tnfsf4 Traf2 Traf6 Trpm4 Ufl1 Usp5 Vsir Was Xcl1 Ywhag Zbtb1 Zp3

Gene set: GOBP_REGULATION_OF_T_CELL_MEDIATED_IMMUNITY
regulation of T cell mediated immunity
Exact source: GO:0002709
